ZNF460 human tf ARCHS4 coexpression
Homo sapiens, Enrichr library ARCHS4 TFs Coexp

Set type: genes whose expression correlates most with the named gene across public RNA-seq samples
Resource: http://amp.pharm.mssm.edu/archs4

Genes (299):
ZC2HC1A, RP11-598P20.3, ZNF91, RLIM, RGPD2, NRSN1, DICER1, ZNF224, PTP4A1, H2AC20, RAB1A, H1-4, CLASP1, BCLAF1, BRWD1, RRN3, PIK3C3, SETBP1, RELCH, WSB1, PXYLP1, ZNF236, NFAT5, CXADR, BMS1P2,
FBXO38, KMT2C, FRYL, ZNF112, CNN3, MDM4, SBNO1, CASP8AP2, VLDLR, EPM2AIP1, NHLRC2, TANC2, MACF1, SETX, SHPRH, ZNF426, RGPD5, AGPAT5, CEP170, AP1G1, TMEM196, SLF2, DCAF16, GPR3, FUT9,
CELF1, RP11-488L18.3, MOB4, BLTP1, RLF, PCDHB17P, KLHL24, ZNF286B, CTD-3138B18.4, VPS13C, ZNF714, ANK2, RP11-288K12.1, MIA3, SNX27, ZNF814, USP34, GABRA2, AC026369.1, PLLP, NCBP1, KLHL9, ARHGAP5, MTRNR2L10, CPSF6,
TNKS, SEC24B, RUFY2, AC024560.3, SLC38A1, CDH2, HECTD1, ZNF808, ZNF518B, TP53BP1, ZNF407, ZBTB43, TCAF1P1, PGAP1, MYSM1, LRRC7, PGM3, LRP6, RAB18, RALGAPA1, GRIA4, SNCAIP, CLEC3A, ASH1L, KLHL11,
ANGPT2, ZNF451, FOXK1, HECTD2, RBSN, ANKRD44, FUBP1, ATP6V1A, RP11-242D8.2, SMU1, TAOK1, NAA25, BRAF, ATAD2B, MON2, CCNJ, ATP6V0A1, ZNF678, ARHGAP12, INSYN2A, CEP350, PLCG2, ZFR, PTBP2, EDA2R,
EIF4E, PDS5A, ZNF540, SPICE1, ST8SIA2, AP000769.1, MTRNR2L8, TMEM184C, PUS7L, RIF1, KDM5B, TRIM2, SMG1P1, RASAL2, UBA6, MTRNR2L6, FOCAD, RBM12B, ERCC6L2, RBM4B, SMG1P5, MYCBP2, PDE4D, PDS5B, CCT5P1,
PCDHGB9P, IFRD1, CTC-559E9.13, PPEF2, SETMAR, SLITRK3, PRKDC, VPS13B, SYNE1, ZNF623, DST, ATAD1, TNRC6B, RP11-608O8.2, ZNF417, BTAF1, EEA1, ZNF483, CTC-512J12.6, NXPH1, AC080125.1, ITGB8, BIRC6, KIAA0753, ZNF708,
LIN7C, RANBP2, MBD5, SACS, POMK, ZBTB37, USP3, RP11-17M15.2, BLOC1S6, TTC3, CTNNB1, PFN2, FRS2, NR2C2, LHX6, MTRNR2L12, CPLANE1, FNBP1L, SMG1, GPM6B, DHPS, PARGP1, RSPRY1, VEZT, VPS13D,
USP37, SAMD8, B4GALNT2, RANBP17, ZBED6, SMG1P2, ZDBF2, TYRO3P, ZC3H14, LCOR, LIG4, JMJD1C, SPATA31G1, SMAD2, GOLGB1, RFX3, RO60, TERF2IP, BMPR1A, TTC3P1, ZNF253, SMIM15, REV3L, MAP2, LTN1,
MGA, RP11-849F2.7, CAND1, TMEM106B, INO80D, DMXL1, ZNF17, LRBA, ZNF254, RBM15, MTRNR2L1, GAD1, SMG1P3, POTEF, LDHAL6CP, GAPVD1, UTRN, WDFY3, LRFN5, GNAI3, NF1, ZNF704, VPS13A, CHD7, GAN,
PSMD8P1, TIGD1, PPP2CA, APC, HAPSTR1, NSD1, PROKR2, DPYSL2, BTF3L4, GPATCH2L, MED17, AC007000.10, ZYG11B, CDH8, PPP6R3, HELZ, SLC16A14, CCP110, ZNF627, ZNF292, CBX5, CTDSPL2, SLC35F5, LAMTOR3, ESCO1,
ATP9B, MARK1, RNF146, AMMECR1, HERC1, UBR5, RP11-1070B7.3, ZNF589, CEP192, DNAJC10, WASHC4, PJA2, FGD4, AFF4, ZSCAN30, CSNK1A1, MFAP3, ZNF586, H2AC21, RP11-488L18.6, SRP9, MFN1, NAP1L3, ZDHHC17
